Phenotype: enlarged testis
Species: Rattus norvegicus
Database: Rat Genome Database, Mammalian Phenotype annotations
Description: increased size of the male reproductive glands
Identifier: MP:0001148
Synonyms: enlarged didymus; enlarged male gonad; enlarged testes; enlarged testicles; increased testis size; macroorchidism
Parent terms: is a abnormal testis size

Genes whose perturbation gives this phenotype (1):
- Fmr1 (fragile X messenger ribonucleoprotein 1): PMID:24773431; PMID:30877790; PMID:28894415
